Organism: Danio rerio
Source: Alliance of Genome Resources disease annotations
Evidence codes: IEA electronic annotation

Associated genes (2):
- sox9a (SRY-box transcription factor 9a): implicated via orthology, IEA based on SOX9 (Hsa)
- sox9b (SRY-box transcription factor 9b): implicated via orthology, IEA based on SOX9 (Hsa)

Disease: 46,XX sex reversal 2
A 46,XX sex reversal that has material basis in heterozygous duplication or triplication of a 68-kb regulatory region -584 to -516 kb upstream of the SOX9 gene on chromosome 17q24.
Identifier: DOID:0111763
Synonyms: chromosome 17q24 duplication syndrome; SRXX2
Parent terms: is a autosomal dominant disease; is a 46,XX sex reversal; is a 46 XX gonadal dysgenesis
